# clathrin-dependent synaptic vesicle endocytosis

Organism: Mus musculus
Source: Gene Ontology annotations
Aspect: biological process
Evidence codes: IBA biological aspect of ancestor

Clathrin-dependent endocytosis of presynaptic membrane regions comprising synaptic vesicles' membrane constituents. This is a relatively slow process occurring in the range of tens of seconds.

Genes annotated directly (2):
- Itsn2 (intersectin 2): involved in, IBA
- Itsn1 (intersectin 1 (SH3 domain protein 1A)): involved in, IBA

Identifier: GO:0150007
Parent terms: is a intracellular transport; is a synaptic vesicle endocytosis; is a clathrin-dependent endocytosis; is a vesicle-mediated transport in synapse; part of synaptic vesicle recycling via endosome
